Organism: Mus musculus
Source: Enrichr library MGI Mammalian Phenotype 2017
Set type: genes associated with a phenotype

Genes (13):
- Calcrl (calcitonin receptor-like)
- Hhex (hematopoietically expressed homeobox)
- Tbx1 (T-box 1)
- Lmna (lamin A)
- Lpar4 (lysophosphatidic acid receptor 4)
- Mrtfb (myocardin related transcription factor B)
- Nrp1 (neuropilin 1)
- Pros1 (protein S (alpha))
- Rapgef1 (Rap guanine nucleotide exchange factor (GEF) 1)
- S1pr1 (sphingosine-1-phosphate receptor 1)
- Shc1 (src homology 2 domain-containing transforming protein C1)
- THUMPD3-AS1
- Zfand5 (zinc finger, AN1-type domain 5)

Gene set: MP:0003814 vascular smooth muscle hypoplasia
